Organism: Mus musculus (genes given as human orthologs)
Source: Harmonizome dataset MPO Gene-Phenotype Associations
Set type: phenotype
Association: gene-phenotype associations from phenotyping studies of knockout mice
Measurement: association by various assays depending on phenotype

Genes (72):
- A4GALT (alpha 1,4-galactosyltransferase (P1PK blood group))
- ADCY5 (adenylate cyclase 5)
- ADORA2A (adenosine A2a receptor)
- ADRA1B (adrenoceptor alpha 1B)
- ADRA1D (adrenoceptor alpha 1D)
- APBA1 (amyloid beta precursor protein binding family A member 1)
- AQP4 (aquaporin 4)
- CACNA1B (calcium voltage-gated channel subunit alpha1 B)
- CACNA1G (calcium voltage-gated channel subunit alpha1 G)
- CACNA2D1 (calcium voltage-gated channel auxiliary subunit alpha2delta 1)
- CACNB4 (calcium voltage-gated channel auxiliary subunit beta 4)
- CALCB (calcitonin related polypeptide beta)
- CCKBR (cholecystokinin B receptor)
- CD81 (CD81 molecule)
- CHRM2 (cholinergic receptor muscarinic 2)
- CHRM5 (cholinergic receptor muscarinic 5)
- CHRNA4 (cholinergic receptor nicotinic alpha 4 subunit)
- CNR1 (cannabinoid receptor 1)
- CYFIP2 (cytoplasmic FMR1 interacting protein 2)
- DAO (D-amino acid oxidase)
- DLG4 (discs large MAGUK scaffold protein 4)
- DRD1 (dopamine receptor D1)
- DRD2 (dopamine receptor D2)
- DRD3 (dopamine receptor D3)
- DRD4 (dopamine receptor D4)
- GABBR1 (gamma-aminobutyric acid type B receptor subunit 1)
- GABBR2 (gamma-aminobutyric acid type B receptor subunit 2)
- GABRA1 (gamma-aminobutyric acid type A receptor subunit alpha1)
- GABRA2 (gamma-aminobutyric acid type A receptor subunit alpha2)
- GABRA4 (gamma-aminobutyric acid type A receptor subunit alpha4)
- GABRB3 (gamma-aminobutyric acid type A receptor subunit beta3)
- GABRD (gamma-aminobutyric acid type A receptor subunit delta)
- GABRG2 (gamma-aminobutyric acid type A receptor subunit gamma2)
- GNAZ (G protein subunit alpha z)
- GPRASP1 (G protein-coupled receptor associated sorting protein 1)
- GRM5 (glutamate metabotropic receptor 5)
- HIPK2 (homeodomain interacting protein kinase 2)
- HLTF (helicase like transcription factor)
- HTR2C (5-hydroxytryptamine receptor 2C)
- HTR6 (5-hydroxytryptamine receptor 6)
- KCNK2 (potassium two pore domain channel subfamily K member 2)
- KIT (KIT proto-oncogene, receptor tyrosine kinase)
- LRRK2 (leucine rich repeat kinase 2)
- MCHR1 (melanin concentrating hormone receptor 1)
- MGLL (monoglyceride lipase)
- NPY1R (neuropeptide Y receptor Y1)
- NR1I2 (nuclear receptor subfamily 1 group I member 2)
- OPRK1 (opioid receptor kappa 1)
- OPRL1 (opioid related nociceptin receptor 1)
- OPRM1 (opioid receptor mu 1)
- PDLIM5 (PDZ and LIM domain 5)
- PLAT (plasminogen activator, tissue type)
- PLCL1 (phospholipase C like 1 (inactive))
- PPP1R1B (protein phosphatase 1 regulatory inhibitor subunit 1B)
- PRKCG (protein kinase C gamma)
- PRKN (parkin RBR E3 ubiquitin protein ligase)
- RGS4 (regulator of G protein signaling 4)
- RPS6KA5 (ribosomal protein S6 kinase A5)
- S100A10 (S100 calcium binding protein A10)
- SERPINA6 (serpin family A member 6)
- SLC17A8 (solute carrier family 17 member 8)
- SLC18A2 (solute carrier family 18 member A2)
- SLC29A1 (solute carrier family 29 member 1 (Augustine blood group))
- SLC6A2 (solute carrier family 6 member 2)
- SLC6A4 (solute carrier family 6 member 4)
- TACR1 (tachykinin receptor 1)
- TAMALIN (trafficking regulator and scaffold protein tamalin)
- TAOK2 (TAO kinase 2)
- TRPV1 (transient receptor potential cation channel subfamily V member 1)
- UNC79 (unc-79 subunit of NALCN channel complex)
- UPP1 (uridine phosphorylase 1)
- WFS1 (wolframin ER transmembrane glycoprotein)

Gene set: impaired behavioral response to xenobiotic
decreased sensitivity to a foreign compound capable of inducing the appearance of behavioral response, such as consumption preference, induced hyperactivity or stereotypic behavior, or increased dosage threshold for the appearance of the behavioral response (Mammalian Phenotype Ontology, MP_0009747)
Link: http://www.informatics.jax.org/searches/Phat.cgi?id=MP:0009747
